Organism: Pseudomonas aeruginosa PAO1
Source: Gene Ontology annotations
Aspect: biological process
Evidence codes: IEA electronic annotation

Genes annotated directly (1):
- braG (ABC transporter ATP-binding protein): involved in, IEA

Further genes annotated to more specific terms (24):
ambA braB braC braD braE braF braZ PA0313 PA1257 PA1258 PA1340 PA1360 PA1977 PA2039 PA2042 PA2916 PA4757 PA4779 PA4910 PA4912 PA4913 PA5075 PA5249 putP

GO term: neutral amino acid transport
The directed movement of neutral amino acids, amino acids with no net charge, into, out of or within a cell, or between cells, by means of some agent such as a transporter or pore.
Identifier: GO:0015804
Parent terms: is a amino acid transport
Child terms with annotated genes: L-glutamine transport (2); L-cystine transport (3); isoleucine transport (8); L-leucine transport (7); proline transport (1); threonine transport (2); valine transport (9); alanine transport (7); serine transport (1); L-cysteine transport (4); L-homoserine transmembrane transport (1)
